Set: Psoriasis vulgaris
Species: Homo sapiens
Database: Enrichr library DisGeNET
Set type: genes associated with a disease
Resource: https://www.disgenet.org

Genes (137):
AFF3 APOE ARHGEF2 ARMH1 BHLHE40-AS1 BTNL2 BW37 CAMK2G CARD14 CCHCR1 CCR2 CCR4 CCR5 CCRL2 CD1C CD209 CDKAL1 CDKN2A CDKN2D CDSN COG6 CXCL8 CXCR3 DDX19A DDX46
DHX16 DST EBNA1BP2 EIF2AK1 ELOVL6 ERAP1 ETS1 F2RL1 F9 FLG FOXA2 FOXP3 GEM GJB2 GRN HLA-A HLA-B HLA-C HLA-DPB1 HLA-DRB1 HSPA5 IFNG IFNLR1 IL10 IL12B
IL13 IL15 IL17A IL17D IL1RN IL22 IL23A IL23R IL36RN IL37 IL6 IL9 ITGAX IVL KCNH7 KIR2DL5A KIR2DL5B KIR2DS1 KIR3DL1 KLK3 LANCL1 LGALS9 LINC02571 MAPK1 MGST2
MICA MIF MIR210 MTHFR NFKB1 NOD2 NOS2 NPEPPS NR1I2 PLAAT4 PLAG1 PLCL2 POLR2C PROS1 PSAP PSAT1 PSIP1 PSMD7 PSORS1C2 PSORS1C3 PSORS4 PSORS5 PSORS6 PTPN22 PTTG1
QTRT1 RABEPK RBM45 RDUR REG1A REL REL-DT RIGI RNF114 ROCK2 RPSA RUNX3 SEMA6A SERPINB8 SLC12A8 SLC52A1 SRSF1 STAT2 STX1B SYVN1 TAS2R13 TGFB1 TNF TNFAIP3 TNIP1
TP63 TRAF3IP2 TRAF3IP2-AS1 TRAF6 TRBV20OR9-2 TRIB3 TYK2 UBE2L3 VDR VIM ZMIZ1 ZNF816
